# PMC3964217-oncotarget-05-417-s001.xls-Supplemental Table 3-GABPA-bound Promoters GABPA

Organism: Homo sapiens
Source: Enrichr library Rummagene transcription factors
Set type: gene sets mined from supplementary tables of open-access papers
Resource: https://rummagene.com/

Genes (1441):
AAK1, AAR2, ABCD1, ABHD17A, ABHD17B, ACAD11, ACO2, ACOT13, ACOT8, ACTR2, ACVR2A, ADAM17, ADAT2, ADIPOR2, ADO, ADPRHL1, ADPRM, ADPRS, ADRM1, ADSL, AFTPH, AGO3, AHSA1, AKT2, AKTIP,
ALG10, ALG10B, ALG3, ALKBH1, ALKBH3, ALKBH4, ALYREF, AMD1, AMDHD1, ANAPC11, ANAPC5, ANKIB1, ANKRD24, ANKRD42, ANKS3, ANTKMT, AP1AR, AP1B1, AP1M1, AP2A1, AP3S1, AP4B1, AP5Z1, APBA3, APEH,
APMAP, AQR, AREL1, ARF4, ARFGAP1, ARFIP1, ARFRP1, ARHGAP1, ARHGDIA, ARHGEF12, ARID3B, ARIH2, ARL16, ARPC2, ARPC3, ARPC5L, ARPP19, ARV1, ASAH2, ASB1, ASB3, ASB6, ASXL2, ATAD1, ATAD3A,
ATAD3B, ATAD3C, ATG101, ATG16L1, ATG2B, ATP13A1, ATP5F1C, ATP5F1E, ATP5F1EP2, ATP5MK, ATP5PD, ATP5PF, ATP6V0A2, ATP6V1A, ATXN10, B3GAT3, BAG1, BAG4, BANP, BBIP1, BBS10, BCAP31, BCAS2, BCAS3, BCL2L13,
BET1L, BLZF1, BOD1L1, BORCS5, BPGM, BRD8, BRF2, BRIX1, BTD, BTF3, BUD31, C1QBP, C2CD3, CAGE1, CALR3, CALU, CAP1, CAPN10, CAPRIN2, CAPZB, CARS1, CATSPERD, CBX8, CCAR2, CCDC137,
CCDC15, CCDC174, CCDC25, CCDC38, CCDC39, CCDC47, CCDC51, CCDC71, CCDC77, CCDC9, CCNL2, CCT2, CCT7, CCZ1, CCZ1B, CD2BP2, CDC123, CDC16, CDC20, CDC26, CDC37, CDC37L1, CDC45, CDK13, CDK5,
CDK5RAP1, CDK9, CDKL3, CEBPZ, CENPH, CENPQ, CEP57, CES2, CFAP298, CFAP53, CFAP57, CFAP61, CFDP1, CGGBP1, CHCHD2, CHCHD2P9, CHCHD3, CHCHD5, CHERP, CHMP1A, CHMP2A, CHPF, CHPF2, CHTF8, CIAO1,
CINP, CIPC, CIRSR, CKS1B, CLASRP, CLCN6, CLINT1, CLNS1A, CNOT10, CNST, CNTROB, COA4, COA5, COA6, COG3, COG8, COMMD2, COMMD5, COPE, COPS2, COPS3, COPS7A, COPS7B, COPS9, COQ4,
COX10, COX14, COX5B, COX6A1, COX8A, CPSF1, CPSF3, CPSF7, CPTP, CREB3, CRK, CRTC2, CSNK1A1, CSNK2A1, CSNK2A3, CSTF2T, CSTPP1, CTR9, CTU1, CUL4A, CUTC, CWC15, DARS2, DBNL, DCAF7,
DCLRE1B, DCP1A, DCPH1, DCTN3, DCUN1D5, DDA1, DDOST, DDX18, DDX19A, DDX21, DDX24, DDX42, DDX46, DDX47, DDX49, DDX55, DEDD, DERL2, DERPC, DET1, DGUOK, DHPS, DHX30, DHX38, DHX57,
DHX8, DISP1, DLST, DLX4, DMAP1, DMTF1, DMWD, DNAAF5, DNAAF8, DNAH7, DNAI4, DNAJB6, DNAJB9, DNAJC14, DNAJC24, DNAJC25, DNAJC25-GNG10, DNAJC7, DNLZ, DPCD, DPH2, DPH3, DPH3P1, DPH7, DPM1,
DPM3, DPP8, DPP9, DPY19L4, DR1, DRG2, DROSHA, DSTYK, DTWD1, DUS1L, DUT, DZIP3, E2F4, EAF1, EARS2, ECD, ECE2, ECHDC1, ECSIT, EDC3, EDC4, EEF1B2, EFCAB6, EFCAB7, EHMT1,
EIF1AD, EIF2B1, EIF2B2, EIF2S1, EIF2S3, EIF2S3B, EIF3G, EIF3H, EIF3I, EIF3L, EIF4A1, EIF4E2, EIF5B, EIF6, ELAC2, ELAVL1, ELMOD2, ELOF1, ELP1, ELP2, EMC4, EMC7, EMC8, EME1, EME2,
EMG1, ENDOV, ENTR1, EPN1, ERBB2, ERCC3, ERCC5, ERGIC3, ERH, ERI2, ERLEC1, ERMARD, ETV3, EXD2, EXOC1, EXOC2, EXOC3, EXOSC3, EXOSC4, EXT1, EXTL2, EYA3, FAF2, FAM114A2, FAM120B,
FAM149B1, FAM227B, FAM234A, FAM32A, FAM8A1, FAM91A1, FANCI, FANCM, FARSA, FASTKD5, FBXL17, FBXL18, FBXL6, FBXO22, FBXO28, FBXO36, FBXO38, FBXW11, FBXW2, FBXW8, FBXW9, FCF1, FEM1A, FEM1B, FEN1,
FIS1, FIZ1, FKBP1A, FKBP1C, FKBP2, FLAD1, FOXA3, FOXJ3, FOXRED1, FRA10AC1, FRS2, FUBP3, FYRD1, FZR1, G6PD, GABARAPL2, GABPA, GALK2, GANC, GAPDH, GAPVD1, GAR1, GATAD1, GBA2, GCC1,
GCC2, GCFC2, GCN1, GDAP1, GEMIN8, GFM1, GFM2, GGA1, GID8, GIN1, GLRX5, GLYCTK, GMPR2, GNAI3, GNL2, GOLGA1, GOLGA3, GOLGB1, GON7, GOSR1, GOSR2, GPATCH2L, GPATCH8, GPC1, GPR75-ASB3,
GPS1, GPS2, GRPEL2, GSPT1, GSTCD, GTF2H2, GTF2H2C, GTF2H2C_2, GTF3C1, GTF3C4, GTF3C5, GTPBP4, GTSF1, GUCD1, GYS1, HACL1, HARS2, HAT1, HCCS, HDHD2, HELQ, HEMK1, HGS, HIKESHI, HMGXB3,
HNRNPA1, HNRNPA1L2, HNRNPA1L3, HNRNPC, HNRNPCL1, HNRNPCL2, HNRNPCL4, HPS5, HSP90B1, HSP90B2P, HSPA4, HSPA5, HSPD1, HYCC2, IDH3B, IER2, IFI27, IFI27L1, IFI27L2, IFT20, IFT22, IGHMBP2, IMP4, IMPACT, INCENP,
ING1, ING4, INO80B, INPP5K, INSIG2, INTS1, INTS12, INTS14, INTS3, INTS4, INVS, IPO4, IPO7, IPPK, IRF2BP1, ISG20L2, ISY1, ISY1-RAB43, ITFG2, ITGB1BP1, ITGB3BP, ITPA, JMJD8, JOSD2, JRK,
JRKL, KARS1, KAT8, KATNIP, KBTBD4, KCTD10, KCTD16, KCTD2, KCTD5, KDM4D, KDM4E, KDM4F, KDM5A, KHDC4, KIAA0825, KIAA1958, KIF22, KIF23, KIF3B, KIF4A, KIF4B, KIF5C, KLHDC3, KLHDC4, KLHL18,
KLHL20, KLHL28, KMT5A, KNOP1, KRIT1, KRR1, KTI12, KYAT1, LARP4, LAS1L, LDAH, LEMD3, LETM1, LETMD1, LLPH, LNP1, LONP1, LRIF1, LRRC28, LRRC41, LRRC47, LRRC49, LRRC58, LRRC8A, LRRFIP2,
LRWD1, LSG1, LSM5, LTN1, LTV1, LUC7L, LUC7L2, LYAR, LYPLA2, LYRM7, LYSET, LYSMD1, LZIC, LZTFL1, M6PR, MAEA, MAK16, MAN2C1, MANBAL, MANF, MAP2K5, MAP3K13, MAP3K7, MAPDA, MAPK1IP1L,
MAPK8IP3, MAPKAP1, MARCHF6, MARK3, MASTL, MBD5, MBTPS2, MCAT, MCEE, MCFD2, MCM3AP, MCM4, MCM7, MCM8, MCRIP1, MCTS2, MDH2, MDM4, MDN1, MEA1, MED10, MED15, MED17, MED18, MED19,
MED23, MED31, MED6, MED7, MED8, METTL13, METTL21A, METTL25B, METTL2A, METTL2B, METTL3, METTL6, METTL9, MFAP3, MFN1, MIB2, MIEF1, MIGA1, MINDY3, MITD1, MKRN2, MLEC, MLF2, MLLT1, MMAA,
MMUT, MOAP1, MOCS3, MON2, MORC3, MORN1, MORN2, MOSMO, MRM2, MRPL16, MRPL18, MRPL21, MRPL24, MRPL27, MRPL28, MRPL3, MRPL33, MRPL43, MRPL44, MRPL47, MRPL51, MRPL54, MRPL58, MRPS10, MRPS18A,
MRPS18C, MRPS21, MRPS22, MRPS23, MRPS31, MRPS33, MRPS34, MSANTD4, MST1, MST1L, MTBP, MTERF1, MTERF4, MTF1, MTG1, MTG2, MTHFS, MTIF2, MTMR14, MTMR4, MTMR9, MTOR, MTR, MTRF1, MTRF1L,
MTTP, MTX2, MTX3, MUL1, MVB12A, MYBBP1A, MYBL1, MYCBP, MYG1, MYL6B, MYO19, NAA20, NAA50, NABP2, NACA, NCAPD2, NCAPG, NCDN, NCSTN, NDE1, NDOR1, NDUFA13, NDUFAF7, NDUFAF8, NDUFB5,
NDUFB9, NDUFS1, NDUFS3, NDUFS7, NEDD1, NEDD8, NEK9, NELFB, NEMP1, NFATC2IP, NFE2L1, NFS1, NFYA, NGDN, NGRN, NIF3L1, NIPBL, NIT1, NKAPD1, NKIRAS2, NME1, NME1-NME2, NME2, NME2P1, NME7,
NMNAT1, NOC3L, NOL10, NOL12, NOM1, NOP16, NOP2, NOP53, NOP58, NOSIP, NOXA1, NR1H2, NSA2, NSL1, NSMCE1, NSUN5, NSUN5P2, NSUN6, NTHL1, NTMT1, NUB1, NUBP2, NUDT1, NUDT21, NUDT5,
NUF2, NUMA1, NUP107, NUP155, NUP54, NXT1, OARD1, OCIAD1, ODAD3, OGFOD1, OGFOD2, OPA1, ORC1, ORC3, ORC4, OSBPL11, OST4, OTUD5, OTUD7B, OVCA2, OXLD1, OXSR1, PAFAH1B2, PAK1IP1, PALB2,
PANK3, PAPSS1, PARL, PARS2, PCBP2, PCED1A, PCID2, PCNP, PCNX3, PCYT1A, PDAP1, PDCD10, PDCD11, PDCD2, PDCD6, PDE12, PDE6D, PDPK1, PDPK2P, PDSS1, PET100, PEX1, PEX11A, PEX12, PEX26,
PEX3, PFDN2, PGAM5, PGAP3, PGGT1B, PGS1, PHAX, PHB2, PHC1, PHF23, PHF5A, PHKA2, PHRF1, PHTF2, PIBF1, PIGL, PIGM, PIGT, PIGW, PIH1D1, PIH1D2, PIK3C3, PIK3CA, PIK3R4, PKIB,
PLD3, PLEKHJ1, PLEKHM3, PLOD3, PMM2, PMPCA, PNKD, POLA1, POLDIP2, POLDIP3, POLL, POLR1C, POLR2C, POLR2H, POLR2K, POLR2M, POLRMT, PPIL2, PPIL3, PPM1G, PPME1, PPP1R35, PPP1R9B, PPP2R5E, PPP4C,
PRADC1, PRDX5, PRELID1, PRIM2, PRKAB1, PRKACB, PRKAG1, PRKDC, PRP4K, PRPF18, PRPF3, PRPF38A, PRPF38B, PRPF4, PRPF6, PRRG2, PRSS27, PRUNE1, PSEN1, PSENEN, PSMA6, PSMB1, PSMB4, PSMB7, PSMC1,
PSMC3IP, PSMC5, PSMD11, PSMD6, PSMD7, PSMD9, PSME3, PSMG3, PTAR1, PTPN1, PTPRF, PTRH2, PUF60, PYGO2, PYM1, RAB11A, RAB11B, RAB24, RAB2B, RAB40C, RAB5A, RAB5C, RAB5IF, RAB7A, RABEPK,
RABGEF1, RACK1, RAD1, RAD51AP1, RALA, RAMAC, RAMACL, RAP2C, RARS1, RARS2, RB1, RB1CC1, RBBP4, RBBP5, RBM28, RBM48, RCHY1, RECQL5, RER1, REXO4, RFC2, RFNG, RFX3, RFXANK, RGP1,
RHOT2, RIC8A, RIOK1, RMDN1, RMND1, RMND5B, RNF121, RNF185, RNF20, RNF25, RNF4, RNF6, ROMO1, RPA2, RPE, RPEL1, RPF1, RPF2, RPL18A, RPL27, RPL28, RPL29, RPL30, RPL31, RPL34,
RPL37, RPL38, RPL6, RPLP2, RPS11, RPS14, RPS15, RPS16, RPS19, RPS19BP1, RPS20, RPS21, RPS25, RPS26, RPS26P11, RPS27, RPS5, RPS6, RPS6KC1, RPS7, RRP15, RRP36, RRS1, RSL1D1, RSPRY1,
RTF2, RTTN, RUVBL1, RUVBL2, RWDD4, SAMD15, SAMD8, SAMM50, SAP30BP, SAR1A, SAR1B, SART1, SASS6, SBDS, SCAF1, SCLY, SCNM1, SCO1, SCRN3, SCYL2, SDAD1, SDHAF1, SDHAF2, SDHC, SDHD,
SEC14L1, SEC22B, SEC24A, SEC24C, SEC31A, SEC61G, SELENOO, SENP1, SENP7, SERINC1, SERINC4, SERP1, SERPINI1, SETD4, SETD6, SETDB1, SETX, SF3A2, SF3A3, SF3B2, SF3B5, SF3B6, SFT2D1, SGO2, SGSM2,
SGTA, SH3BP5L, SHLD1, SHOC2, SHPK, SHQ1, SIRT3, SIRT6, SKIC8, SLAIN2, SLC12A2, SLC15A4, SLC25A11, SLC25A14, SLC25A32, SLC25A46, SLC30A6, SLC30A7, SLC30A9, SLC33A1, SLC35A2, SLC35A3, SLC35E3, SLC35H1, SLC38A12,
SLC39A3, SLC39A6, SLC39A9, SLC44A1, SLC4A2, SLC50A1, SLC52A1, SLC52A2, SLC71A2, SLC75A1, SLF1, SLIRP, SMARCD2, SMC6, SMCR8, SMG8, SMIM12, SMIM15, SMIM20, SMIM26, SMIM7, SMUG1, SND1, SNF8, SNIP1,
SNRNP200, SNRNP27, SNRPB, SNRPB2, SNRPD1, SNRPE, SNX29, SNX29P2, SNX3, SOCS7, SP140, SP140L, SPAG8, SPATA33, SPSB3, SRA1, SRBD1, SRP14, SRP19, SRP54, SRP72, SRRT, SRSF2, SRSF4, SRSF5,
SSBP1, SSR2, SSR3, ST13, ST13P4, ST13P5, STAM2, STK11IP, STK36, STK38L, STK4, STMP1, STOML2, STRAP, STX16, STX18, STX4, STYXL1, SUGCT, SUMO1, SUPT4H1, SUPT6H, SUPT7L, SURF1, SURF2,
SURF6, SYMPK, SYNJ1, SYNJ2BP, SYVN1, SZT2, TACO1, TADA3, TAF12, TAF13, TAF1C, TARS2, TASOR2, TASP1, TATDN1, TATDN3, TBC1D13, TBC1D15, TBC1D22A, TBCEL, TBP, TCEANC2, TCOF1, TCP1, TDP2,
TECPR1, TECPR2, TEFM, TEPSIN, TERF2IP, TEX10, TEX22, TFB1M, TFB2M, TFIP11, TFRC, TGIF2, THAP1, THAP11, THOC5, THUMPD3, TIGD4, TIMM10B, TIMM29, TIMM8B, TIMMDC1, TIPRL, TM2D3, TMA7, TMA7B,
TMBIM6, TMCO1, TMED10, TMED8, TMEM101, TMEM102, TMEM115, TMEM127, TMEM128, TMEM161B, TMEM167A, TMEM175, TMEM186, TMEM198, TMEM203, TMEM208, TMEM218, TMEM222, TMEM230, TMEM234, TMEM258, TMEM33, TMEM38A, TMEM59, TMEM60,
TMEM68, TMEM69, TMUB2, TMX3, TNFAIP1, TNKS, TNPO3, TNRC6A, TOGARAM1, TOMM22, TOP3A, TOP3B, TOPBP1, TOR1A, TOR1AIP2, TOR1B, TPD52L2, TPGS1, TPM3, TPRG1L, TPRKB, TRAF7, TRAPPC1, TRAPPC10, TRAPPC12,
TRAPPC14, TRAPPC4, TRIM35, TRIM41, TRIM44, TRIP12, TRIP13, TRIP4, TRMT10A, TRMT10C, TRMT11, TRMT112, TRMT13, TRMT1L, TRMT6, TRPT1, TRUB2, TSC2, TSG101, TSLIG3B, TSNAX, TSSK6, TTC1, TTC13, TTC14,
TTC16, TTC17, TTC4, TTF1, TTI1, TTLL1, TTLL12, TTPAL, TUSC2, TUT1, TVP23B, TVP23C, TVP23C-CDRT4, TXN2, TXNDC9, TXNL4B, TYW1, TYW1B, TYW2, U2AF2, UBA2, UBA52, UBAC1, UBE2G2, UBE2J2,
UBE2M, UBE2V2, UBE3B, UBE4A, UBL5, UBL7, UBN2, UBOX5, UBP1, UBR7, UBXN8, UCK1, UGDH, UGGT1, ULK4, UNC45A, UNC50, UQCRQ, URB1, URM1, USE1, USF1, USP19, USP30, USP38,
UTP11, UTP23, UTP3, UTP4, UTP6, UVSSA, VCPIP1, VIPAS39, VIRMA, VMA12, VMA22, VMP1, VPS13B, VPS25, VPS26C, VPS37B, VPS53, VTA1, VTI1A, WARS1, WBP11, WDR18, WDR24, WDR25, WDR26,
WDR3, WDR35, WDR37, WDR48, WDR53, WDR55, WDR5B, WDR70, WDR90, WDR93, WRAP73, XKR6, XPNPEP3, XPOT, XRN2, YAE1, YBEY, YES1, YIPF2, YJU2, YKT6, YME1L1, YRDC, YTHDF3, YWHAB,
ZBTB11, ZBTB26, ZBTB34, ZBTB37, ZBTB43, ZBTB49, ZBTB5, ZBTB6, ZC3H10, ZC3HC1, ZCCHC9, ZDHHC4, ZDHHC6, ZDHHC7, ZER1, ZFP41, ZFP62, ZFP91, ZIK1, ZKSCAN1, ZKSCAN3, ZKSCAN4, ZKSCAN8, ZMPSTE24, ZNF117,
ZNF202, ZNF205, ZNF221, ZNF23, ZNF235, ZNF251, ZNF263, ZNF266, ZNF267, ZNF284, ZNF3, ZNF324, ZNF324B, ZNF35, ZNF384, ZNF394, ZNF397, ZNF408, ZNF418, ZNF419, ZNF431, ZNF446, ZNF45, ZNF451, ZNF490,
ZNF511, ZNF512, ZNF524, ZNF561, ZNF562, ZNF569, ZNF579, ZNF595, ZNF598, ZNF605, ZNF622, ZNF691, ZNF696, ZNF697, ZNF7, ZNF707, ZNF708, ZNF716, ZNF718, ZNF726, ZNF728, ZNF732, ZNF740, ZNF773, ZNF787,
ZNF790, ZNF791, ZNF800, ZNF830, ZNF836, ZNF841, ZNF846, ZNF90, ZNHIT2, ZNRD2, ZPR1, ZSCAN20, ZSCAN21, ZSCAN22, ZSWIM3, ZSWIM8

Study: PMC3964217
